Organism: Drosophila melanogaster
Source: Alliance of Genome Resources disease annotations
Evidence codes: IEA electronic annotation

Associated genes (1):
- Xpd (Xeroderma pigmentosum D): implicated, CEA (P{lacW}Xpd<SH2137>|M{Xpd.R722W}unspecified) PMID:25431422; CEA (P{lacW}Xpd<SH2137>|M{Xpd.R112H}unspecified) PMID:25431422 | implicated via orthology, IEA based on Ercc2 (Mmu), RAD3 (Sce)

Further genes annotated to more specific terms (2):
- Tfb5 (Transcription factor B5)
- hay (haywire)

Disease: photosensitive trichothiodystrophy
A trichothiodystrophy characterized by skin that is extremely sensitive to ultraviolet (UV) rays from sunlight.
Identifier: DOID:2960
Synonyms: photosensitive trichothiodystrophies; sulfur-deficient brittle hair syndrome; Tay syndrome; trichothiodystrophy with congenital ichthyosis; trichothiodystrophy with sun sensitivity; TTD-P
Parent terms: is a trichothiodystrophy; is a photosensitivity disease
Child terms with annotated genes: photosensitive trichothiodystrophy 2 (1); photosensitive trichothiodystrophy 3 (1); photosensitive trichothiodystrophy 1 (1)
